Organism: Drosophila melanogaster
Source: Gene Ontology annotations
Aspect: biological process
Evidence codes: IBA biological aspect of ancestor; IGI genetic interaction; IMP mutant phenotype

Genes annotated directly (5):
- ncd (non-claret disjunctional): involved in, IGI with SAK PMID:18555779
- Mnat9 (microtubule-associated Nat9): involved in, IMP PMID:33479178; IBA
- mora (morgana): involved in, IMP PMID:31907206
- Mgtor (Megator): involved in, IMP PMID:19273613; IBA
- mad2 (mad2): involved in, IGI with SAK PMID:18555779; IMP PMID:19273613

Genes annotated directly: involved in, IBA (4):
- CG33288 (uncharacterized protein)
- Rcc1 (Regulator of chromosome condensation 1)
- CG7420 (uncharacterized protein)
- dsx-c73A (doublesex cognate 73A)

GO term: regulation of mitotic spindle assembly
Any process that modulates the frequency, rate or extent of mitotic spindle assembly.
Identifier: GO:1901673
Synonyms: regulation of spindle assembly involved in mitosis
Parent terms: is a regulation of mitotic spindle organization; is a regulation of spindle assembly
Regulates: regulates mitotic spindle assembly
